microRNA set: pinocytosis (GO:0006907)
Species: Mus musculus
Database: miEAA, GO Annotations indirect mature

microRNAs (7):
mmu-let-7b-5p mmu-miR-222-3p mmu-miR-221-3p mmu-miR-706 mmu-miR-669d-5p mmu-miR-1928 mmu-miR-539-5p
